WRKY22 (AT4G01250)
Arabidopsis thaliana, AGRIS AtRegNet

Confirmed direct targets, activated (11):
- ERF1 (ethylene response factor 1)
- AT5G01720 (RNI-like superfamily protein)
- AT3G02070 (Cysteine proteinases superfamily protein)
- ACS7 (1-amino-cyclopropane-1-carboxylate synthase 7)
- AT5G44910 (Toll-Interleukin-Resistance (TIR) domain family protein)
- VPS60.1 (SNF7 family protein)
- AT1G10340 (Ankyrin repeat family protein)
- PUB24 (E3 ubiquitin-protein ligase PUB24-like protein)
- TRE1 (trehalase 1)
- ERO2 (endoplasmic reticulum oxidoreductins 2)
- AT1G19540 (NmrA-like negative transcriptional regulator family protein)
